Phosphatidylinositol 4,5-Diphosphate
Homo sapiens, Harmonizome dataset CTD Gene-Chemical Interactions

Link: http://ctdbase.org/detail.go?type=chem&acc=D019269
Set type: chemical
Association: gene-chemical associations by manual literature curation
Measurement: association by literature curation

Genes (18):
ADRA1A, ARF6, CAPN2, CFTR, COMMD1, EGF, F2, F2RL1, FAS, GH1, NCS1, OCRL, PIK3CA, PIK3R1, PRKCA, TRPA1, TRPM4, TRPV1
